# TG(18:0/20:4(5Z,8Z,11Z,14Z)/22:6(4Z,7Z,10Z,13Z,16Z,19Z))

Organism: Homo sapiens
Source: Harmonizome dataset HMDB Metabolites of Enzymes
Set type: metabolite
Association: protein-metabolite associations by manual literature curation
Measurement: association by literature curation

Genes (34):
- APOA1 (apolipoprotein A1)
- LIPC (lipase C, hepatic type)
- APOC3 (apolipoprotein C3)
- APOE (apolipoprotein E)
- CPT2 (carnitine palmitoyltransferase 2)
- CETP (cholesteryl ester transfer protein)
- P4HB (prolyl 4-hydroxylase subunit beta)
- DGAT2 (diacylglycerol O-acyltransferase 2)
- CPT1B (carnitine palmitoyltransferase 1B)
- LIPG (lipase G, endothelial type)
- APOA5 (apolipoprotein A5)
- DGAT1 (diacylglycerol O-acyltransferase 1)
- PLB1 (phospholipase B1)
- CD36 (CD36 molecule (CD36 blood group))
- PNLIPRP2 (pancreatic lipase related protein 2 (gene/pseudogene))
- APOA4 (apolipoprotein A4)
- LPL (lipoprotein lipase)
- CEL (carboxyl ester lipase)
- SLC27A1 (solute carrier family 27 member 1)
- APOB (apolipoprotein B)
- MOGAT2 (monoacylglycerol O-acyltransferase 2)
- PNPLA4 (patatin like domain 4, phospholipase and triacylglycerol lipase)
- MOGAT1 (monoacylglycerol O-acyltransferase 1)
- LIPF (lipase F, gastric type)
- CPT1A (carnitine palmitoyltransferase 1A)
- MTTP (microsomal triglyceride transfer protein)
- LIPA (lipase A, lysosomal acid type)
- PNLIP (pancreatic lipase)
- LIPE (lipase E, hormone sensitive type)
- MOGAT3 (monoacylglycerol O-acyltransferase 3)
- PNLIPRP1 (pancreatic lipase related protein 1)
- CES1 (carboxylesterase 1)
- MGLL (monoglyceride lipase)
- PNPLA3 (patatin like domain 3, 1-acylglycerol-3-phosphate O-acyltransferase)

Link: http://www.hmdb.ca/metabolites/HMDB45206
